Organism: Drosophila melanogaster
Source: FlyEnrichr library GO Biological Process GeneRIF Predicted zscore
Set type: genes predicted for the term from their co-expression with genes already linked to it

Genes (104):
14-3-3zeta 2mit 5-HT1A 5-HT2B Actbeta Ae2 AGO1 Alk aPKC Appl ari-1 AstA-R1 AstC-R2 Atg1 beat-Ia bun C3G CaMKII CASK CHES-1-like chn cmpy Crtc Csp ctp
Dap160 Deaf1 Dh44-R1 dlg1 Dop1R1 Dop1R2 Drep3 Drep4 egh eIF4EHP Eip75B elav FMRFaR fred fs(1)h Galphao Gfrl Graf HDAC4 Hr38 Hr51 Hs3st-A Hs3st-B inaE jeb
Kdm4B Lar Lis-1 Lrp4 Lrrk mei-P26 mGluR miple1 Mkp3 nej Nep3 Nf1 Nlg2 Nlg3 Nrx-1 Oamb Octalpha2R Pak Patronin Pc pHCl-1 Pka-C1 Plc21C ppk ppk26
pre-mod(mdg4)-AD pum Rab2 Rab3 RabX4 Rbfox1 Rbp Ret RhoGAPp190 rut S6kII Schip1 Sema1a shep Snap25 sNPF spen sr Suv3 Syt4 Syx1A Ten-a TkR86C Tlk Tob
tow toy Unr wdb

Gene list: response to alcohol (GO:0097305)
